Organism: Nakaseomyces glabratus CBS 138
Source: Gene Ontology annotations
Aspect: biological process
Evidence codes: IEA electronic annotation

Genes annotated directly (3):
- CAGL0A00297g: acts upstream of or within, IEA
- CAGL0M02629g: acts upstream of or within, IEA
- CAGL0M07271g: acts upstream of or within, IEA

GO term: [2Fe-2S] cluster assembly
The incorporation of two iron atoms and two sulfur atoms into an iron-sulfur cluster.
Identifier: GO:0044571
Synonyms: 2Fe-2S cluster assembly
Parent terms: is a iron-sulfur cluster assembly
